Organism: Canis lupus familiaris
Source: Gene Ontology annotations
Aspect: cellular component
Evidence codes: IEA electronic annotation

Genes annotated directly (2):
- RNF20 (ring finger protein 20): part of, IEA
- RNF40 (ring finger protein 40): part of, IEA

GO term: BRE1 E3 ubiquitin ligase complex
A homodimeric protein complex composed of the E3 ubiquitin-protein ligase BRE1. Plays a role in regulating association of RNA polymerase II with active genes.
Identifier: GO:1990352
Synonyms: BRE1 E3 ubiquitin-protein ligase complex; BRE1 oligomer
Parent terms: is a ubiquitin ligase complex
